microRNA set: GTF3C6
Species: Homo sapiens
Database: miEAA, miRTarBase mature

microRNAs (67):
hsa-miR-1-3p hsa-miR-1200 hsa-miR-122-5p hsa-miR-124-3p hsa-miR-1247-3p hsa-miR-1295b-5p hsa-miR-1304-3p hsa-miR-1827 hsa-miR-1910-3p hsa-miR-1912-3p hsa-miR-1976 hsa-miR-216a-5p hsa-miR-221-5p hsa-miR-24-3p hsa-miR-3130-5p hsa-miR-3612 hsa-miR-383-3p hsa-miR-3929 hsa-miR-4279 hsa-miR-4284 hsa-miR-4324 hsa-miR-4327 hsa-miR-4433a-3p hsa-miR-4478 hsa-miR-4482-5p
hsa-miR-455-3p hsa-miR-4649-3p hsa-miR-4680-5p hsa-miR-4695-5p hsa-miR-4722-3p hsa-miR-4722-5p hsa-miR-4726-3p hsa-miR-4768-3p hsa-miR-4772-3p hsa-miR-4786-5p hsa-miR-4793-5p hsa-miR-4794 hsa-miR-485-5p hsa-miR-498-5p hsa-miR-544b hsa-miR-5571-5p hsa-miR-6499-3p hsa-miR-650 hsa-miR-6502-3p hsa-miR-6511a-5p hsa-miR-6516-5p hsa-miR-660-3p hsa-miR-664a-5p hsa-miR-665 hsa-miR-6727-3p
hsa-miR-6736-3p hsa-miR-6746-5p hsa-miR-6747-3p hsa-miR-6771-5p hsa-miR-6787-3p hsa-miR-6791-3p hsa-miR-6807-5p hsa-miR-6808-5p hsa-miR-6829-3p hsa-miR-6869-5p hsa-miR-6884-5p hsa-miR-6890-3p hsa-miR-6893-5p hsa-miR-7160-5p hsa-miR-7977 hsa-miR-8073 hsa-miR-940
